HUSH complex
Rattus norvegicus, Gene Ontology annotations

A protein complex that mediates transcriptional silencing of mobile genetic elements, such as retroviruses and transposable elements. In human, it is composed of TASOR, PPHLN1 and MPHOSPH8.

Identifier: GO:0140283
Parent terms: is a chromatin silencing complex
Aspect: cellular component
Evidence codes: IEA electronic annotation; ISO sequence orthology; ISS sequence or structural similarity

Genes annotated directly (3):
- Tasor (transcription activation suppressor): part of, IEA; ISO
- Pphln1 (periphilin 1): part of, ISO
- Mphosph8 (M-phase phosphoprotein 8): part of, ISS; ISO
